# cranioectodermal dysplasia 1

Organism: Homo sapiens
Source: GenCC gene-disease validity submissions

Genes (1):
- IFT122 (intraflagellar transport 122): definitive (autosomal recessive, ClinGen) PMID:19000668 PMID:20493458; strong (autosomal recessive, Labcorp Genetics (formerly Invitae)) PMID:20493458 PMID:21209331; definitive (autosomal recessive, G2P) PMID:17022080 PMID:19760620; strong (autosomal recessive, PanelApp Australia) PMID:20493458 PMID:23826986

Identifier: MONDO:0021093
